Cell type: Platelet, Peripheral blood, Renal Cell Carcinoma
Species: Homo sapiens
Database: CellMarker 2.0
Cell Ontology: CL:0000233
Papers: Characteristics, dynamic changes, and prognostic significance of TCR repertoire profiling in patients with renal cell carcinoma. The Journal of pathology 2020 (PMID 32073142)
Tissue: Peripheral blood
Condition: Renal Cell Carcinoma

Marker genes (1):
- PPBP (pro-platelet basic protein): experiment (PMID 32073142)
